Organism: Homo sapiens
Source: Harmonizome dataset GO Biological Process Annotations 2023
Set type: biological process
Association: gene-biological process associations from curated gene annotations
Measurement: association by literature curation

Genes (14):
AREG, CPNE3, CUL5, EGF, EGFR, ERBB2, EREG, MYOC, NRG1, PTK6, PTPRR, SRC, STUB1, TGFA

Gene list: ERBB2 signaling pathway
A series of molecular signals initiated by binding of a ligand to a member of the ERBB family of receptors on the surface of a cell, where the signal is transmitted by ERBB2. The pathway ends with regulation of a downstream cellular process, e.g. transcription. ERBB2 receptors are themselves unable to bind to ligands, but act as a signal-amplifying tyrosine kinase within a heterodimeric pair. (Gene Ontology, GO_0038128)
Link: http://amigo.geneontology.org/amigo/term/GO_0038128
